Organism: Mus musculus
Source: miEAA, NPInter mature

microRNAs (3):
mmu-miR-7220-3p, mmu-miR-6370, mmu-miR-194-5p

microRNA set: NONMMUG016556
